Organism: Mus musculus
Source: miEAA, GO Annotations indirect mature

microRNAs (3):
- mmu-miR-17-5p
- mmu-miR-26a-5p
- mmu-miR-15a-5p

microRNA set: mitotic chromosome movement towards spindle pole (GO:0007079)
